PMC7299312-pgen.1008601.s013.xlsx-NUP UP All treatments-Unnamed 7
Homo sapiens, Enrichr library Rummagene signatures

Study: PMC7299312
Set type: gene sets mined from supplementary tables of open-access papers
Resource: https://rummagene.com/

Labelled up (39):
ABCC9 ADAMTS1 ADAMTS2 ADAMTS5 ARRDC4 C1QTNF6 CFH CTSB DPP4 DSEL EFHD1 EPS8 GALNT15 GLB1L2 HTRA1 INSR ITGBL1 KLF6 MAP1B MAP3K5 MFGE8 MGST1 NFIL3 NID1 NNMT
NPR1 PCBP3 PEMT PGRMC2 PIK3R1 RPS6KA2 SERPINE1 SESTD1 SLC41A2 SOD2 SPON2 SRPX TXNIP UPP1
